Organism: Homo sapiens
Source: Probes & Drugs

Targets (4):
- PDE4C (phosphodiesterase 4C): cellular pActivity 5.17
- PDE4A (phosphodiesterase 4A): cellular pActivity 5.17
- PDE4D (phosphodiesterase 4D): cellular pActivity 5.17
- PDE4B (phosphodiesterase 4B): cellular pActivity 5.17

Compound: PD217530
